SEC24A (Homo sapiens): relations recorded in curated interaction databases

SEC24A interacts with AHCYL1 (BioGRID) [PMID 22939629]; ALK (IntAct/BioGRID) [PMID 35384245]; ARFIP1 (BioGRID) [PMID 22863883]; ARID5A (IntAct/BioGRID) [PMID 32296183]; ARK2N (BioGRID) [PMID 22863883]; ASAP2 (BioGRID) [PMID 35831314]; ATP2A1 (BioGRID) [PMID 34079125]; B3GAT1 (BioGRID) [PMID 34079125]; BCAR1 (BioGRID) [PMID 33001583]; BET1 (IntAct/BioGRID) [PMID 29568061]; CANX (IntAct/BioGRID) [PMID 29568061]; CAV1 (BioGRID) [PMID 34079125]; CBFA2T3 (IntAct/BioGRID) [PMID 21988832]; CCDC6 (BioGRID) [PMID 35384245]; CCNF (BioGRID) [PMID 36114006]; CFTR (IntAct) [PMID 36012204]; CLEC4D (BioGRID) [PMID 34709727]; CLEC4E (BioGRID) [PMID 34709727]; CLNS1A (BioGRID) [PMID 22939629]; CREB1 (BioGRID) [PMID 35831314]; CSTB (BioGRID) [PMID 22939629]; CUL2 (HPRD) [PMID 17304241]; CUL3 (IntAct/BioGRID) [PMID 21145461]; CXADR (BioGRID) [PMID 34079125]; DDR1 (IntAct/BioGRID) [PMID 35384245].
SEC24A interacts with DDR2 (IntAct/BioGRID) [PMID 35384245]; DERL1 (BioGRID) [PMID 34079125]; DNM1L (BioGRID) [PMID 22863883]; DSTN (BioGRID) [PMID 22939629]; DYNC1LI1 (BioGRID) [PMID 28718761]; EBAG9 (BioGRID) [PMID 34079125]; ECH1 (IntAct) [PMID 29426014]; EFTUD2 (BioGRID) [PMID 28515276]; EGFR (IntAct/BioGRID) [PMID 35384245]; EGLN3 (BioGRID) [PMID 26972000]; ELOB (HPRD) [PMID 17304241]; ELOC (HPRD) [PMID 17304241]; ELOVL5 (BioGRID) [PMID 34079125]; EMD (BioGRID) [PMID 34079125]; EPHA4 (IntAct/BioGRID) [PMID 35384245]; EPHA5 (IntAct/BioGRID) [PMID 35384245]; EPHA7 (IntAct/BioGRID) [PMID 35384245]; EPHA8 (IntAct/BioGRID) [PMID 35384245]; EPHB2 (IntAct/BioGRID) [PMID 35384245]; EPHB6 (IntAct/BioGRID) [PMID 35384245]; EPS15L1 (BioGRID) [PMID 35831314]; ERBB2 (IntAct/BioGRID) [PMID 35384245]; ERGIC1 (BioGRID) [PMID 34079125]; ERGIC2 (BioGRID) [PMID 34079125]; ERN1 (IntAct) [PMID 25742138].
SEC24A interacts with EWSR1 (IntAct/BioGRID) [PMID 25416956]; FAM118B (BioGRID) [PMID 35831314]; FGFR1 (IntAct/BioGRID) [PMID 35384245]; FGFR3 (IntAct/BioGRID) [PMID 35384245]; FGFR4 (IntAct/BioGRID) [PMID 35384245]; FLT4 (IntAct/BioGRID) [PMID 35384245]; FURIN (BioGRID) [PMID 34709727]; GABARAP (IntAct) [PMID 20562859]; GABARAPL1 (IntAct) [PMID 20562859]; GFOD1 (BioGRID) [PMID 26186194]; GJA1 (BioGRID) [PMID 34079125]; GJD3 (BioGRID) [PMID 34079125]; GTF2H2 (BioGRID) [PMID 35831314]; GTF2H2C (BioGRID) [PMID 35831314]; GTF2H2C_2 (BioGRID) [PMID 35831314]; GTSE1 (IntAct/BioGRID) [PMID 26496610]; HSD3B7 (BioGRID) [PMID 34079125]; IFITM1 (BioGRID) [PMID 34709727]; IFITM3 (BioGRID) [PMID 34709727]; IGBP1 (BioGRID) [PMID 22939629]; IGF1R (IntAct/BioGRID) [PMID 35384245]; ILF2 (BioGRID) [PMID 35831314]; ILF3 (BioGRID) [PMID 35831314]; INSR (IntAct/BioGRID) [PMID 35384245]; JMJD6 (BioGRID) [PMID 22863883].
SEC24A interacts with KCNJ10 (BioGRID) [PMID 26186194]; KCNJ2 (IntAct) [PMID 32541000]; KIF1B (BioGRID) [PMID 22863883]; LAMP1 (IntAct/BioGRID) [PMID 29568061]; LAMP3 (BioGRID) [PMID 34079125]; LNPK (BioGRID) [PMID 34079125]; LRRK2 (IntAct) [PMID 31046837]; MAN2B1 (BioGRID) [PMID 22863883]; MUSK (IntAct/BioGRID) [PMID 35384245]; NFIC (BioGRID) [PMID 35831314]; NTRK1 (IntAct/BioGRID) [PMID 25921289, 35384245]; NTRK3 (IntAct/BioGRID) [PMID 35384245]; NUBP2 (BioGRID) [PMID 22939629]; NUP155 (BioGRID) [PMID 34079125]; NUP35 (BioGRID) [PMID 32344865]; OPTN (BioGRID) [PMID 31723608]; OTULINL (BioGRID) [PMID 31056421]; PANX1 (BioGRID) [PMID 34079125]; PCM1 (BioGRID) [PMID 35384245]; PCMT1 (BioGRID) [PMID 22939629]; PDAP1 (BioGRID) [PMID 35831314]; PDGFRA (IntAct/BioGRID) [PMID 35384245]; PDGFRB (IntAct/BioGRID) [PMID 35384245]; PEF1 (IntAct/BioGRID) [PMID 32296183]; PIH1D1 (BioGRID) [PMID 28515276].
SEC24A interacts with PLEKHA4 (BioGRID) [PMID 31091453]; PRDX5 (BioGRID) [PMID 22939629]; PRKCB (IntAct/BioGRID) [PMID 31980649]; PRKN (BioGRID) [PMID 35256949, 35509820]; PRRC1 (BioGRID) [PMID 33961781]; PSMD1 (BioGRID) [PMID 22939629]; PSMD2 (BioGRID) [PMID 22939629]; PTPRG (IntAct/BioGRID) [PMID 27880917]; RAB9A (BioGRID) [PMID 22939629]; RAF1 (IntAct) [PMID 37045861]; RET (IntAct/BioGRID) [PMID 35384245]; RHBDD1 (BioGRID) [PMID 31177093]; RNF43 (BioGRID) [PMID 34702444]; ROCK1 (BioGRID) [PMID 35831314]; ROCK2 (BioGRID) [PMID 35831314]; ROR1 (IntAct/BioGRID) [PMID 35384245]; ROR2 (IntAct/BioGRID) [PMID 35384245]; RPN2 (BioGRID) [PMID 36168628]; RUBCNL (IntAct/BioGRID) [PMID 28514442]; RUFY1 (BioGRID) [PMID 35831314]; S100A6 (BioGRID) [PMID 22939629]; SAR1A (BioGRID) [PMID 35844135]; SAR1B (BioGRID) [PMID 35844135]; SASS6 (BioGRID) [PMID 34079125]; SEC13 (BioGRID) [PMID 30596474].
SEC24A interacts with SEC16A (IntAct/BioGRID) [PMID 26496610, 30596474]; SEC23A (BioGRID) [PMID 22939629, 26344197, 33961781, 35271311, 35831314]; SEC23B (BioGRID) [PMID 26344197, 30596474, 33961781, 35271311]; SEC24B (BioGRID) [PMID 22939629]; SEC24C (BioGRID) [PMID 22939629, 26344197, 35831314]; SEC24D (BioGRID) [PMID 22939629, 26344197]; SEC61B (BioGRID) [PMID 34079125]; SEPHS2 (BioGRID) [PMID 22939629]; SHTN1 (BioGRID) [PMID 22939629]; SLC25A46 (BioGRID) [PMID 32877691]; SMAD4 (BioGRID) [PMID 31932471]; SNX2 (BioGRID) [PMID 35831314]; SNX27 (BioGRID) [PMID 34315543]; SRA1 (BioGRID) [PMID 33961781]; SSR1 (BioGRID) [PMID 34079125]; ST7 (BioGRID) [PMID 29395067]; STAT4 (IntAct/BioGRID) [PMID 35140242]; STAT5B (BioGRID) [PMID 35831314]; STAT6 (BioGRID) [PMID 22939629]; STIM1 (BioGRID) [PMID 34079125]; STMN2 (BioGRID) [PMID 22939629]; STUB1 (BioGRID) [PMID 22939629]; STYK1 (IntAct/BioGRID) [PMID 35384245]; SYNE3 (BioGRID) [PMID 34079125]; TACC3 (BioGRID) [PMID 22939629].
SEC24A interacts with TFG (IntAct/BioGRID) [PMID 25416956]; TGOLN2 (IntAct/BioGRID) [PMID 29568061]; THADA (BioGRID) [PMID 22939629]; TIPARP (BioGRID) [PMID 35439318]; TLE3 (BioGRID) [PMID 22939629]; TMED2 (IntAct) [PMID 20427317]; TMEM17 (IntAct/BioGRID) [PMID 26638075]; TMEM276 (BioGRID) [PMID 22863883]; TMPO (BioGRID) [PMID 34079125]; TMPRSS2 (BioGRID) [PMID 34709727]; TMT1A (BioGRID) [PMID 34079125]; TNRC6B (BioGRID) [PMID 29395067]; TNRC6C (BioGRID) [PMID 29395067]; TOP3B (BioGRID) [PMID 34709727]; TP53 (BioGRID) [PMID 32807901]; TRIM67 (BioGRID) [PMID 36215168]; TRIP13 (IntAct/BioGRID/HPRD) [PMID 16189514]; TRPC3 (BioGRID) [PMID 33961781]; TSNAX (BioGRID) [PMID 22863883]; TTC1 (BioGRID) [PMID 22939629]; TTC9C (BioGRID) [PMID 22939629]; TUBB6 (BioGRID) [PMID 22939629]; UBE2B (BioGRID) [PMID 22939629]; UBE2C (BioGRID) [PMID 22939629]; UBQLN2 (BioGRID) [PMID 33277362].
SEC24A interacts with UBXN2B (BioGRID) [PMID 26389662]; UCN3 (BioGRID) [PMID 33961781]; UNK (BioGRID) [PMID 22939629]; UPF1 (BioGRID) [PMID 35831314]; USP16 (BioGRID) [PMID 35831314]; USP34 (BioGRID) [PMID 22939629]; USP54 (IntAct/BioGRID) [PMID 32296183]; VASP (BioGRID) [PMID 34079125]; VCL (BIND) [PMID 15163412]; VIRMA (BioGRID) [PMID 29507755]; VPS26A (BioGRID) [PMID 22863883]; XPO1 (BioGRID) [PMID 26673895]; YWHAB (IntAct/BioGRID) [PMID 36931259]; YWHAE (IntAct/BioGRID) [PMID 36931259]; YWHAG (IntAct/BioGRID) [PMID 36931259]; YWHAH (IntAct/BioGRID) [PMID 36931259]; YWHAQ (IntAct/BioGRID) [PMID 36931259]; YWHAZ (IntAct/BioGRID) [PMID 36931259]; ZFPL1 (BioGRID) [PMID 34079125]; ZFTRAF1 (BioGRID) [PMID 22863883]; ZNF777 (BioGRID) [PMID 33961781]; ZNRD2 (BioGRID) [PMID 22939629]; ZRANB1 (BioGRID) [PMID 35944360].
SEC24A is in a complex with SAR1A (IntAct) [PMID 14681455, 27413010, 30065114, 35101600, 36594468]; SAR1B (IntAct) [PMID 14681455, 27413010, 30065114, 35101600, 36594468]; SEC13 (IntAct) [PMID 14681455, 27413010, 30065114, 35101600, 36594468]; SEC24B (IntAct) [PMID 14681455, 27413010, 30065114, 35101600, 36594468]; SEC24C (IntAct) [PMID 14681455, 27413010, 30065114, 35101600, 36594468]; SEC24D (IntAct) [PMID 14681455, 27413010, 30065114, 35101600, 36594468]; SEC31A (IntAct) [PMID 14681455, 27413010, 30065114, 35101600, 36594468]; SEC31B (IntAct) [PMID 14681455, 27413010, 30065114, 35101600, 36594468].